# protein tyrosine/serine/threonine phosphatase activity

Organism: Schizosaccharomyces pombe
Source: Gene Ontology annotations
Aspect: molecular function
Evidence codes: IBA biological aspect of ancestor; IEA electronic annotation

Catalysis of the reactions: protein serine + H2O = protein serine + phosphate; protein threonine phosphate + H2O = protein threonine + phosphate; and protein tyrosine phosphate + H2O = protein tyrosine + phosphate.

Genes annotated directly (1):
- SPOM_SPBC17A3.06 (phosphoprotein phosphatase): enables, IEA; IBA

Further genes annotated to more specific terms (1):
pmp1

Identifier: GO:0008138
Parent terms: is a phosphoprotein phosphatase activity
Child terms with annotated genes: MAP kinase tyrosine/serine/threonine phosphatase activity (1)
